Organism: Xenopus laevis
Source: Alliance of Genome Resources disease annotations
Evidence codes: IEA electronic annotation

Associated genes (2):
- bag5.L (BAG cochaperone 5 L homeolog): implicated via orthology, IEA based on BAG5 (Hsa)
- bag5.S (BAG cochaperone 5 S homeolog): implicated via orthology, IEA based on BAG5 (Hsa)

Disease: dilated cardiomyopathy 2F
A dilated cardiomyopathy that is characterized by refractory ventricular arrhythmias and severe heart failure and that has material basis in homozygous mutation in the BAG5 gene on chromosome 14q32.
Identifier: DOID:0081162
Synonyms: CMD2F
Parent terms: is a autosomal recessive disease; is a dilated cardiomyopathy
